# Nuclear pore: structure

Organism: Caenorhabditis elegans
Source: WormCat

Genes (28):
ima-1, ima-3, imb-2, lem-2, lmn-1, npp-1, npp-10, npp-11, npp-12, npp-13, npp-14, npp-15, npp-16, npp-18, npp-19, npp-2, npp-20, npp-21, npp-22, npp-23, npp-25, npp-3, npp-4, npp-5, npp-7,
npp-8, ran-4, sun-1
